Embryonic Lethality Between Implantation And Placentation, Incomplete Penetrance MP:0011105
Mus musculus, Enrichr library MGI Mammalian Phenotype Level 4 2024

Set type: genes associated with a phenotype
Resource: http://www.informatics.jax.org/

Genes (15):
Gcsh Fktn Supv3l1 Sprn Secisbp2 Bmpr2 Nes Efnb2 Palb2 Lonp1 Kdm1a Htt Ddx3x Spint2 Hspd1
